# GTF3A (general transcription factor IIIA)

Organism: Homo sapiens
Source: ChEA3 tissue library, brain
Content: genes co-expressed with the factor in samples of this tissue

Co-expressed genes (300):
RPL36, RANBP1, RPL38, RPS21, SNRPF, RPL35, TMA7, CTB-63M22.1, RPL13, RPS17, RPL22, RPL11, RP11-621K7.1, RPL24, RPS26, RPL12, COX7C, RPL14, HINT1, RPS13, RP11-864N7.2, ANP32B, RPL35A, RPL28, NME2,
NACA4P, BTF3, RPS6, RPL36AL, RPL37A, RPS20, RPL10A, FAU, RPS23, RPL17-C18orf32, EIF5AL1, AC016739.2, RPL12P38, LSM4, RPL32, RPLP2, RPL27, RPS16, NDUFS6, RPL17, AC006386.1, AC012005.1, RP11-452G18.2, RPS8, RPLP0P2,
COX5A, ZNF90, RPS10, RP11-36C20.1, AC018738.2, AC010970.2, RPS2, NACA, FAM110A, RPL31, RPL6, RPL7A, RPL23A, GADD45GIP1, RPL18, RP11-314A20.1, RPL37, UBA52, RPS12, ATP5MG, RPS7, GATC, EEF1B2, SNRPD1, RPS28,
LRRC75A, ATP5F1E, POLR2L, RP11-290O12.1, ATP5F1AP2, UQCRH, PDCD5, RP11-691N7.6, LOC102724594, PSMA7, RPS4XP22, HNRNPM, FBL, HMGB1P5, C1QBP, RAD9A, SERF2, METRN, TYMS, DUT, RPSA, CFL1, MZT2B, PRELID1, RPL13A,
RPS15, H3-3A, RPL41, GLRX5, ANAPC11, ATP5MC3, RPS19, EIF3K, PTMA, AC090498.1, ANKRD19P, RPS12P5, RPS28P7, PIGL, RPL36A-HNRNPH2, GCSH, HNRNPAB, YBX1, NDUFA6, RPL27A, ATP5ME, STAB1, RPLP1, RPS4X, LIPH,
SNRPD3, RPL30, UBE2I, PRICKLE4, RPS29, IGHVII-78-1, LCN1P2, TBC1D3P7, CT476828.1, CT476828.10, CT476828.12, CT476828.13, CT476828.14, CT476828.16, CT476828.17, CT476828.18, CT476828.19, CT476828.2, CT476828.23, CT476828.24, CT476828.25, CT476828.3, CT476828.4, CT476828.6, CT476828.9,
TXNDC17, CTD-2200P10.3, AC024361.1, DNAJC19P3, PTMAP6, TRAPPC2P5, RP4-555N2.4, GNG5P1, KB-1410C5.4, AC074033.1, TRAPPC2P7, AC127391.3, CYCSP30, TRAJ43, IGHEP1, CDY12P, CDY13P, RP13-77O11.11, AC126407.1, RP11-809F4.4, RP1-229K20.8, SUMO2P5, RPS29P13, RFPL4AP7, RP11-226F19.1,
MTND3P3, TRAPPC2P4, USP9YP36, RP11-626K17.2, LL0YNC03-29C1.1, RP11-586D5.3, RP11-576N17.6, PHKG1P4, TIMM8BP1, RP11-812E19.12, RP3-354N19.1, AC003958.6, SNRPGP7, RP11-726G23.3, RP11-856M7.7, ELOCP13, RP11-275O4.4, LA16C-60G3.5, TRAPPC2P8, CYCTP, RP11-475F14.1, RPL22P5, AC087651.1, RP5-901A4.5, RP11-677O4.5,
TSPY18P, TSPY19P, CH17-212P11.6, AF196972.10, RP11-726G23.6, FABP5P13, RP11-408E5.8, IGHD3-10, IGHV1OR16-4, CTD-3216D2.4, ELOCP35, AC009121.1, RP11-776A13.4, ELOCP12, ELOCP6, GU182360.3, AC005042.1, AC006499.9, AC008622.1, AC010518.2, AC011380.1, AC012363.1, AC016734.1, AC022210.1, AC026449.1,
AC055866.1, AC063956.1, AC063956.2, AC069499.1, AC073130.2, AC098784.1, AC104581.1, AC105009.1, AL135842.1, AL138751.1, AL158839.1, AL162426.1, AL356135.1, AP001888.1, CH17-184J24.5, CR759815.1, CR847794.1, CT476828.15, CT476828.7, CT476828.8, GU182339.12, GU182339.6, GU182343.5, GU182347.12, GU182352.6,
GU182354.3, GU182354.5, GU182358.3, IGHD1-1, IGHD1-14, IGHD1-20, IGHD1-26, IGHD1-7, IGHD1OR15-1A, IGHD1OR15-1B, IGHD2-15, IGHD2-2, IGHD2-21, IGHD2-8, IGHD3-16, IGHD3-22, IGHD3-3, IGHD3-9, IGHD4-11, IGHD4-17, IGHD4-23, IGHD4-4, IGHD4OR15-4A, IGHD4OR15-4B, IGHD5-12,
IGHD5-18, IGHD5-24, IGHD5-5, IGHD5OR15-5A, IGHD5OR15-5B, IGHD6-13, IGHD6-19, IGHD6-25, IGHD6-6, IGHD7-27, IGHVIII-22-2, MICG, NMTRS-TGA3-1, RP1-66C13.2, RP11-145M9.2, RP11-157B13.10, RP11-324E6.8, RP11-467N20.8, RP4-655C5.7, RP6-166C19.18, RP6-166C19.23, TEX28P1, TEX28P2, TRBD1, TRDD1
